Disease: Abruzzo-Erickson syndrome
Species: Homo sapiens
Database: Rat Genome Database disease ontology annotations
Description: A syndrome characterized by cleft palate, coloboma, hypospadias, deafness, short stature, and radial synostosis that has material basis in hemizygous mutation in the TBX22 gene on chromosome Xq21.1.
Identifier: DOID:0111826
Synonyms: ABERS; Charge-Like Syndrome, X-Linked; cleft palate-coloboma-deafness syndrome
Parent terms: is a X-linked monogenic disease; is a syndrome; is a Conductive Hearing Loss; is a Maxillofacial Abnormalities; is a Congenital Limb Deformities
Evidence codes: EXP inferred from experiment; IAGP association of genotype and phenotype

Genes annotated directly (1):
- TBX22 (T-box transcription factor 22): EXP from CTD; IAGP from ClinVar; IAGP from OMIM; 3 more
